# protein targeting to peroxisome

Organism: Xenopus tropicalis
Source: Gene Ontology annotations
Aspect: biological process
Evidence codes: IBA biological aspect of ancestor

The process of directing proteins towards the peroxisome, usually using signals contained within the protein.

Genes annotated directly (2):
- zfand6 (zinc finger AN1-type containing 6): involved in, IBA
- lonp2 (lon peptidase 2, peroxisomal): involved in, IBA

Identifier: GO:0006625
Synonyms: protein-peroxisome targeting
Parent terms: is a protein targeting; is a establishment of protein localization to peroxisome
